Experiment (factor, PMID, method, cell type, species): HOXB4 20404135 CHIPCHIP EML MOUSE
Species: Mus musculus (genes given as human orthologs)
Database: ChEA3, literature ChIP-seq library
Content: genes bound by the factor in one published ChIP-seq study

Putative targets (1394):
RHOB, RBM4, CDK19, ZFAND6, FBXL19, ING3, PXMP2, VKORC1L1, MTERF2, ECHDC1, DHX38, FBXL4, MSRB2, LYN, POGZ, PECAM1, SNX14, RPS26, BZW2, MXD1, GSTT2, MAP2K7, RPN1, HNRNPA1, GABARAP,
ELOVL4, TMX2, GSE1, AHSG, NUP54, TYK2, NCLN, PLXNA2, KATNB1, NPR1, GXYLT1, BLOC1S4, ESRRA, ATP5IF1, DOCK8, TBC1D15, CSF2RBP1, DPY19L1, HMMR, MAP1S, DGUOK, EGLN2, VEZT, ZNF106, SMARCAL1,
KBTBD3, DYNLRB1, DDX42, SCRN2, POLR1A, COQ7, ZMYM1, RPS27A, SSBP3, SNX11, CGGBP1, DDX3Y, EIF4EBP2, STIM1, ING1, CLTA, PDE6D, RAD23B, HCLS1, INCENP, CPD, SNUPN, TRMT10C, DNAJC10, EXOC2,
CORO7, LTA4H, ZNHIT1, MTMR9, LILRB4, FBXO9, GMPR2, MPZL1, COMMD1, SESN2, DNAJB4, COX7B, ACBD6, GP5, WDR59, RDM1, CYB5A, CDK7, DHX29, RPL39, FCGR3A, DHX36, FCGR2B, FANCA, RPS6KA5,
NFIL3, ARHGAP15, COQ9, ASTL, SUCLG1, CDK5RAP2, FBP2, ACSL3, CPSF6, TKT, CNOT6L, CHKB, NUP153, DPF2, NQO2, SF3B5, PSMC1, PRKACB, NUCKS1, PLEKHB2, GTF2A1, CAPN7, TUBGCP5, CLDN12, NIPA2,
MS4A2, RNASEH2A, OXNAD1, HNRNPL, PLEKHG3, SMNDC1, H3C3, IER3, RNF121, STUB1, OPRD1, MRPS21, COX7A2, DEPDC1B, PSMD4, SP1, GMDS, ECHS1, ANKRD13A, SDF2, LRRC57, PPIE, TTC1, GOLT1B, AP1B1,
ABCD4, KLHL23, SKAP2, CIZ1, DHX15, PRKD2, GPR108, GRK6, RPS19, PRDM4, PSMB3, KCNAB3, CEP97, COMMD5, MRTFA, CLEC4E, GHITM, RDH11, PSMD8, TMEM62, CCT8, LMLN, FLNB, UBE2R2, PLAUR,
LUC7L2, UCP2, GNAI2, COX6A1, DNAJA1, GATB, CD34, MCCC1, VPS33B, CAPZB, MYCT1, KPNA1, ATP5MC1, YLPM1, DTYMK, ATRX, UQCRB, RACGAP1, ATP6V1H, FBXO4, HYOU1, RPL24, TRAF7, POLQ, MRPS17,
PTDSS1, PABPC1, GLIPR1, DAP3, CHM, SSH2, SH3BGRL, ANKRD49, ARHGAP10, XRN2, CENPA, RAPGEF5, HOOK3, RNPS1, SRSF5, PPP1R7, PAIP2, RAB19, ERC1, GMEB2, POU2F1, H4C16, NOCT, NDC80, POLR2A,
MAP2K5, IL10, IL33R, ARL6IP5, SNX15, ARL2, DBP, PHF5A, CRTC3, MTMR12, LRRFIP1, SLC38A12, TRDMT1, TBC1D5, PIK3CG, TUBA3C, CCDC22, MEIS1, IRAK1, EWSR1, FBXO46, UBB, GLUD1, GP1BA, GADD45GIP1,
TMSB4X, PGM1, CDC6, RBP2, ARID5B, GPATCH3, IL2RG, TFIP11, ILF3, IMPA1, RRAGC, NUFIP2, PRPF40A, RWDD2A, MST1R, PSMA1, ADAT1, NEDD9, TARS1, KCND2, RNF149, GOLT1A, PHLDA1, FBXO8, NRF1,
NOSIP, AP3M1, PRPF4, HS2ST1, CCNG1, IVNS1ABP, RGS10, POLA2, ZBTB37, INTS12, POC1A, UBE2J1, MRPL28, SCN11A, NDUFB3, PAK1IP1, DDX56, FBXO5, ACOT4, CNPY2, BAZ2B, SLC11A1, CEP41, PTGR3, MFGE8,
ARL6, USPL1, UBE2H, MLH1, YTHDF2, CDK2AP2, SBDS, PPM1A, PIM1, ASF1A, TUFM, RNF4, MAD1L1, TTC5, AMD1, PCCB, ACBD3, SC5D, TUBB2B, LIMS1, TXNDC9, GIT2, CREG1, LIPE, PTK2B,
ORC5, MRPL45, CNBP, CEP85, PPID, RABEPK, TM9SF4, ECH1, PPT1, ARF4, WDR36, NEU1, PLA2G6, UBE2L3, OAZ1, CLPB, ATP6V0D1, FEN1, HNRNPDL, H2BC8, NFYA, NMT1, GNA12, RPL13A, LST1,
PRKAR2B, H4C14, SYVN1, PSD4, CEMIP2, RPL23, DUSP6, TGFBR2, IRAG2, TRIM56, DHRS3, NR4A2, USF1, ASIC1, H2AC11, KLHDC1, MFAP1, FRRS1, TRAPPC6A, GNE, REV1, EIF2B2, UXT, ERCC6L, WDFY1,
ARHGAP11A, ANXA7, HADHB, HELB, CERS6, CWF19L2, F2RL2, DDX54, OPA3, PKIG, PSMB1, CRLF3, POLE2, TNKS, ARHGEF3, SNX10, IFT57, MRPL18, TSEN34, SNRPA, PIGK, LUC7L, OSGEP, KIFAP3, FANCM,
HYCC1, ADAR, PTPRC, CDC34, LRPAP1, HNRNPC, TARS2, POM121, PLA2G4A, PSMD5, RPF2, MED28, RPL10, FBXO33, P2RY13, TBC1D10B, TPP2, PAPOLG, ARL4A, RANBP17, DSTN, MRPS16, DHODH, SLC16A13, FADS1,
G3BP1, NIPBL, GMFB, RHBDD2, NIPAL3, CUL4B, THAP7, DRC3, BOLA1, SELL, CCNDBP1, NAE1, ARIH2, HMGCR, KDM3A, NOP10, EAF1, PPP1R8, SDCCAG8, SLC39A6, ACADL, USP28, E2F4, SEC24C, NME5,
CHEK1, RANBP6, EIF4ENIF1, ZBTB41, IFT22, H3C11, NEK3, OSTM1, ANAPC1, DDX39A, ZNG1A, DNER, GALK2, H2BC21, SH2D1B, GALT, ARAF, GALNT1, DTL, ZCCHC7, IMP4, RSBN1, CCDC25, GOPC, ASCC1,
TXNDC11, CD164, SART1, OTX1, CLPP, OSBPL8, MXD3, NXN, IPMK, RIOK3, PSTK, TIMM17A, ATAD3A, HDAC2, MTDH, DHRS7B, WDR45, SERF2, CPSF3, TOP2A, TNPO2, RAB38, ARHGAP17, HNRNPH2, ASF1B,
SPAG7, ASIC5, CABP1, BLZF1, DEPTOR, EIF3D, EEF1G, ATP5MG, PPP1R10, BCLAF1, GSK3B, COXFA4, RGS18, KIF22, GDI2, ESYT1, RGS1, IMPACT, RPL22L1, DRC9, KLHL24, AOC1, XKR5, TRPM7, DHX33,
MAT2A, CRYZL1, TBPL1, ATXN1, NLRP3, MYO6, FANCB, ZSCAN2, POLG2, ZC3HC1, WEE1, STK38, FUT8, AFG2A, STOML2, FXN, ZFP1, IRF2BP1, ABT1, PAQR7, H2AC8, PLEKHO1, SCYL2, USP5, BBX,
BMP2K, BCL7A, BCL10, GSS, RHOA, ATF1, MCM3, PTCH1, TESMIN, UBL4A, EXT2, TMEM87A, LIMK2, UBR2, CKAP2, SCFD1, COPS5, BET1, SUPT6H, CDK5RAP3, CLCN7, SCARB2, IFT80, IREB2, APH1A,
RAB3GAP1, BNIP2, ACLY, KLRA1P, RIPK1, PRCP, KLF16, MCRS1, VCL, CALR, KPTN, UTP14A, SMUG1, BET1L, AQR, BOP1, CMTM8, MED21, DDX18, SLC30A9, OSBPL9, CIRBP, GLO1, GOT2, EIF2AK3,
PDZD8, COQ3, ARHGAP12, HEXIM1, TOP3B, DCUN1D1, AJUBA, MRPL54, BTF3L4, RPP38, IFT27, STK11IP, PTEN, NUDT21, SHPRH, MLLT3, SLC27A2, HNRNPUL1, ATP6V0A1, DCPS, HNRNPA2B1, SAMM50, TBL2, CNKSR3, DOP1B,
PLRG1, ZFAND2A, NLRP10, MPPE1, SYK, NLK, CDNF, RSRC1, CCNE2, PHTF2, ELAC2, UTY, NPDC1, IDH1, H2BC3, ABTB2, ANGEL2, TMED2, GNL3, POC1B, ABI2, BLCAP, ZNRF2, TADA3, NEK2,
NONO, SLC66A3, CALU, RSPH3, LRRK1, SLC12A6, WNK1, PPM1D, PLEKHB1, NUDT13, RPL37A, MED6, SRPK2, CLCN3, ZWINT, LAS1L, CCR1, ATP5MF, TPP1, STARD3NL, ABCB8, ID2, DUS3L, ICAM5, OASL,
ARIH1, PPP2CA, SCAF11, TAF5, HSD17B12, COX7A1, BABAM2, GTPBP1, ATP11B, SLC39A10, MRPL1, ZBED3, H3C10, MYCBP, FLCN, MPDU1, KIF2C, SEC22A, SUMO2, MAD2L2, AP2B1, AP1G1, PRPF18, MYNN, COPS6,
SOX4, IGSF3, ALG8, RANBP2, PHF12, H4C8, SEC14L1, GNAS, SAMSN1, MTERF1, LAT2, ITSN2, TAX1BP1, PTBP3, PPWD1, RTN4, ABHD11, RAD51B, SINHCAF, JOSD1, GTF2H2, RBPMS, NDUFB9, BLM, UQCRH,
B3GNT5, TWF1, DPH5, IFITM2, GZMB, IL6, CCDC32, HOMER1, MGAT2, CDKN2C, HDAC10, CEBPD, SHKBP1, PLK4, ALG14, RAB2A, LILRB3, CAPNS1, PSKH1, KCTD7, ELK1, MAPRE2, SLC35B1, ARRDC3, SORT1,
BZW1, RUVBL1, WBP1, SPN, H2AC4, PLA2G15, TDP1, RPL36A, MAT2B, RAB27B, PICALM, SLC16A10, NDEL1, TRIP10, SLC16A1, POLR2F, PLAA, RGS9, CERS2, TNFRSF12A, FYCO1, PPP2R5C, MED18, ST3GAL4, RAD51,
RECQL, PAXIP1, GNL3L, HAX1, APC, CCPG1, FUBP1, LTB4R, SMC1A, NICN1, RAD23A, TOB1, PPP2R1A, HTR1A, RASA2, TMEM101, RBM6, METTL4, MARS1, HMG20A, FRAT1, ABCF2, BRF2, PRCC, ERI1,
RPL18A, YARS2, LRRN3, DCUN1D5, TNFAIP1, SLC10A3, TTC21A, TYW2, GNA13, PITPNC1, CD53, PMVK, VPS45, SCPEP1, NFX1, ZRSR2P1, BPIFC, TLR1, AQP9, CAD, HES6, ELOC, AASDHPPT, MED14, COA3,
EBP, CSNK1G1, P2RX3, TBCE, ASL, SLC25A25, PCDH7, DDX24, GOLPH3L, PDGFB, SLC37A4, PTBP1, MEF2D, PNRC1, MAD2L1BP, NELFA, ATG16L1, PIP5K1B, CNOT2, ARNT, RALBP1, PHYH, TRAPPC3, H1-6, SLC25A19,
EGR2, VBP1, AP2A2, CERT1, LZTFL1, MEX3C, SSBP1, ARHGAP28, CCNG2, FLAD1, RBPJ, DCTN6, ISCA1, VPS54, P2RY10, KLRC2, PCDHB4, ZCCHC10, RAB4B, QTRT2, PTPN2, PEF1, CHD4, MTIF2, WWOX,
DERL1, LGALS9, SLC31A1, COPZ1, H3C7, CSNK1D, HMGN5, JAK2, SRM, DNTTIP1, ACTR3, OPA1, SPTLC2, SEC22C, TRIM33, MPV17L, KLHL6, PSMA6, STK35, HPS5, LRRC42, FBXO36, NCKAP1L, RNF135, AP1M2,
CLK3, PCF11, PHACTR4, PRR11, SLC2A6, ARID5A, CHCHD6, UBE4A, PCBP1, ING4, NUDT19, H4C11, ECI2, HEXD, MRPL24, FNBP4, RNASE4, BBS2, OSTF1, AP3M2, KATNAL1, CEP57, HBP1, CDC5L, TBL1X,
DCAF11, HYAL2, GNAI3, OGT, RNF38, PELI1, H2BP2, ASXL2, GPR19, TIPE2, TSLIG1, COG3, ENSA, ALDH18A1, MRPL3, CUEDC2, CLN3, MATR3, ASTE1, CDCA2, DNAJC5, PQBP1, PMS2, SMARCA4, NKRF,
HMBS, PIKFYVE, RPLP1, TMEM63A, SFPQ, TM2D2, HIBCH, ZC3H10, AS3MT, KLHL15, SGO1, RAD21, OIT3, TFG, SLC13A2, AP3S1, BRMS1L, ADAM17, NUCB1, PRKAB2, HUWE1, RPS27L, PREB, MTHFS, H2AC6,
WDR12, CDC45, ING2, SLC35A5, PAX6, GSTM1, DNAJB7, MRPL33, NPC2, HEATR1, ABTB1, NDUFB4, CHCHD5, RHOBTB3, RPS12, DNAJB12, STRAP, PHPT1, TTC19, ALS2, H3C4, PHKB, ATG4B, MRPS30, WDR53,
CLEC4D, CD68, PMM2, WRN, NSFL1C, ERCC1, TWF2, PF4, RPS18, MED16, CEP95, RPL38, TMEM59, GNA14, VCP, ANP32E, PREPL, UBL5, NEK9, PPM1K, PGM2, GOSR1, KPNA6, ARID3B, TRPV2,
KCNRG, CKS2, MRPL52, DUS4L, PHOSPHO2, NEMF, ZNHIT3, GNG5, ZFP62, NRIP1, IFNGR1, DLX2, HNRNPK, TLE4, RCC2, RRAS, RPL13, SPOP, H4C12, PHTF1, NLN, DAG1, RACK1, LSG1, FUNDC1,
LAMP2, CHCHD3, TIMM10, SRPRB, SLC16A11, ILKAP, GNPAT, CPA3, ARHGAP4, NCOR1, CDC26, PTP4A1, ATP5F1B, PCMT1, COPG2, PALS1, RPL32, MORF4L2, ATF7, UBE2K, VAMP7, TOMM40L, RRAGA, PLSCR2, TNFAIP3,
SNRPB, MSH5, MYL6, HSPA13, GATA3, YIPF1, MAPKBP1, SOCS4, FKBP7, MRPS10, VPS11, H3C1, VAMP1, PPM1L, PTPN22, PPM1G, CCT3, RAD18, EXOC7, SYNCRIP, THNSL1, HNRNPR, PDK3, LYSMD1, CKLF,
METTL16, TSPYL1, H4C9, TMEM68, IPPK, NME8, NANP, METTL3, SLMAP, RBBP5, ORMDL3, ERAL1, CNOT7, CLEC9A, CLSPN, NFATC2IP, ZZZ3, SEC23A, LRRC23, AP1M1, CPNE3, GSPT1, CASP9, HNRNPD, POP5,
PHGDH, SEC62, IER3IP1, MYH9, LAPTM4B, SAXO6, TCERG1, MIB1, PARL, TMEM11, ARHGAP18, FARS2, CDK11B, WIZ, ZKSCAN5, WDR41, ALDH7A1, ZCCHC8, CMAHP, GTF2E1, DHX34, MRPL10, CEBPE, POLDIP3, GPR141,
PPIP5K1, KLHDC3, MKLN1, CYTH2, NEDD4, MTMR4, ME2, NDUFS7, PRPF8, ACTR10, PKM, ENTPD5, ETF1, LSM2, BID, CLTC, RCBTB2, PSMG1, PYM1, ATP6V1A, TAL1, HHEX, AP4S1, NRGN, H2AC25,
TRIB1, LRRC8B, SGK3, SNX6, PDHB, QARS, CHMP7, GDF9, FBL, CSNK1G2, LRP10, STAT3, ASPM, CENPC, CDK4, NECAP1, ACBD5, SEC23IP, HAVCR2, DLGAP5, OTUD6B, TBP, TUSC1, NRDC, DDX6,
MRPL55, CCNL1, ZBTB7A, CEBPZ, TRAF3IP3, TMED1, DUSP23, TATDN2, TSC22D1, RPS21, IFIT2, SF1, LENG8, MSH6, TESK2, LSM4, ERBIN, ERBB3, CAB39L, RPL3, POLD4, KAT7, UBL7, TYW1, SREBF2,
HSPA8, TRNT1, IFT172, TASP1, NIT2, FEM1A, HIP1, FAP, RNGTT, MOSPD3, PDSS1, MTPAP, RAP2C, RIC8B, CDR2, RAB6A, CATSPER2, TCP11L2, EPC1, PAFAH1B2, CTSE, TRPS1, CRYBA4, CITED2, TBCC,
UBXN2A, TUT1, RPP40, WDR13, TRIM16, CTDSP1, STAT2, SARAF, B4GALNT1, REXO4, TLE3, H2BC4, DCAF12, PXMP4, ZBTB3, ATAD1, RANBP9, REST, RIOX2, MYL4, LRP4, MAD2L1, SMAP1, MTERF4, ZMYND8,
RAB21, CNIH1, PSMB6, ATP2C1, CMPK1, BUB1, STAT5B, CDC25A, COX5B, EIF3F, TMX1, CSK, PRMT5, DYRK3, SMC5, ALG9, ACSS2, TAF8, TRIM25, DHX16, CFP, TMEM69, DCUN1D3, DCAF7, PCGF6,
MTRF1L, RAB27A, CDKAL1, RNF111, DPAGT1, LRRC8A, BLVRA, CHEK2, ACP6, WBP2, TMTC2, HIGD2A, SIX1, RAD52, DNAJA3, PCM1, STK40, RPIA, PLEKHM1, MAP3K8, R3HDM1, KDM4A, MR1, RAB8A, GBF1,
SYNJ2, E4F1, FARSA, CDK8, RANGAP1, VPS26C, FSTL5, GABARAPL2, CYTIP, NDUFA9, NUF2, TNIP2, ITPKC, BRPF1, H3C8, CAB39, ELF3, DYNLT5, TCEA2, CLPTM1, NAA15, IL2, CLK4, PRDX1, PTPRJ,
DHX8, CRK, KAZALD1, CUL2, C12orf57, GPN3, GRB2, TXLNA, ALOXE3, H2BC6, NRM, CS, PPCDC, CSNK1A1, PLEC, NF2, NUTF2, GCSAM, ARMC8, ATF4, GPR171, BCAS2, UBE2S, TSGA10, EIF1AY,
ZNF148, MYC, SDCBP, TOMM40, POP4, EIF3H, KMT5C, CD69, TECR, FIP1L1, PNN, NDUFS3, DNAJC1, WAC, PPME1, CCND2, CROT, TNRC6B, BSDC1
